Gene list: GOBP_NEGATIVE_REGULATION_OF_CALCIUM_ION_IMPORT
Species: Homo sapiens
Database: MSigDB 2026.2.Hs, GO biological process
Description: negative regulation of calcium ion import
Exact source: GO:0090281

Members (15):
PPP3R2 MIR34A PPP3CC MIR208A HES1 SLN MIR200C PLN PPP3CA PPP3CB EPPIN SLC30A1 PPP3R1 MIR208B SEMG1
